Disease: alcohol use disorder
Species: Saccharomyces cerevisiae S288C
Database: Alliance of Genome Resources disease annotations
Description: A substance abuse that involves the recurring use of alcoholic beverages despite negative consequences.
Identifier: DOID:1574
Synonyms: alcohol abuse; chronic alcoholic intoxication; ethanol abuse
Parent terms: is a substance abuse; is a Alcohol-Related Disorders
Evidence codes: IEA electronic annotation

Associated genes (75):
- ABF2 (DNA-binding protein ABF2): marker via orthology, IEA based on Hmgb1 (Rno); IEA based on HMGB1 (Hsa)
- ALD2 (aldehyde dehydrogenase (NAD(+)) ALD2): implicated via orthology, IEA based on ALDH2 (Hsa)
- ALD4 (aldehyde dehydrogenase (NADP(+)) ALD4): implicated via orthology, IEA based on ALDH2 (Hsa)
- YJU3 (acylglycerol lipase): marker via orthology, IEA based on Mgll (Rno)
- CTT1 (catalase T): marker via orthology, IEA based on Cat (Rno)
- CMK2 (calmodulin-dependent protein kinase CMK2): marker via orthology, IEA based on Camk4 (Rno)
- HMS1 (Hms1p): implicated via orthology, IEA based on sbp-1 (Cel) | marker via orthology, IEA based on Srebf2 (Rno)
- DBP2 (DEAD-box ATP-dependent RNA helicase DBP2): implicated via orthology, IEA based on Rm62 (Dme)
- STH1 (RSC chromatin remodeling complex ATPase subunit STH1): implicated via orthology, IEA based on swsn-4 (Cel)
- AVT1 (Avt1p): implicated via orthology, IEA based on unc-47 (Cel)
- FUS3 (mitogen-activated serine/threonine-protein kinase FUS3): marker via orthology, IEA based on Mapk1 (Rno), Mapk3 (Rno)
- SNF12 (Snf12p): implicated via orthology, IEA based on ham-3 (Cel), swsn-2.2 (Cel)
- ALD3 (aldehyde dehydrogenase (NAD(+)) ALD3): implicated via orthology, IEA based on ALDH2 (Hsa)
- CTA1 (catalase A): marker via orthology, IEA based on Cat (Rno)
- SER2 (phosphoserine phosphatase): implicated via orthology, IEA based on aay (Dme)
- PKH2 (serine/threonine protein kinase PKH2): implicated via orthology, IEA based on Pdk1 (Dme)
- PIG2 (putative protein phosphatase regulator PIG2): implicated via orthology, IEA based on Gbs-70E (Dme)
- KSS1 (mitogen-activated serine/threonine-protein kinase KSS1): marker via orthology, IEA based on Mapk1 (Rno), Mapk3 (Rno)
- PKH3 (protein kinase PKH3): implicated via orthology, IEA based on Pdk1 (Dme)
- RPD3 (histone deacetylase RPD3): implicated via orthology, IEA based on Hdac2 (Rno)
- JHD2 (histone demethylase): implicated via orthology, IEA based on Kdm5 (Dme)
- PKC1 (protein kinase C): implicated via orthology, IEA based on Pkc53E (Dme), Pkc98E (Dme), inaC (Dme)
- SCH9 (serine/threonine protein kinase SCH9): implicated via orthology, IEA based on Akt (Dme)
- CYC8 (transcription regulator CYC8): implicated via orthology, IEA based on Utx (Dme)
- CEF1 (Cef1p): implicated via orthology, IEA based on Cdc5 (Dme)
- ARP4 (Arp4p): implicated via orthology, IEA based on swsn-6 (Cel)
- SWI3 (Swi3p): implicated via orthology, IEA based on swsn-1 (Cel)
- YRA1 (RNA-binding protein YRA1): implicated via orthology, IEA based on Ref1 (Dme)
- FMP30 (N-acetylphosphatidylethanolamine-hydrolyzing phospholipase D): marker via orthology, IEA based on Napepld (Rno)
- AMD2 (putative amidase): implicated via orthology, IEA based on Faah (Rno)
- RSC8 (Rsc8p): implicated via orthology, IEA based on swsn-1 (Cel)
- SOD1 (superoxide dismutase SOD1): marker via orthology, IEA based on Sod1 (Rno)
- COF1 (cofilin): implicated via orthology, IEA based on tsr (Dme)
- GIS1 (histone demethylase GIS1): implicated via orthology, IEA based on Kdm4B (Dme)
- SIR2 (NAD-dependent histone deacetylase SIR2): implicated via orthology, IEA based on Sirt1 (Dme), sir-2.1 (Cel)
- BUD2 (GTPase-activating protein BUD2): implicated via orthology, IEA based on vap (Dme)
- GIP2 (Gip2p): implicated via orthology, IEA based on Gbs-70E (Dme)
- ACS1 (acetate--CoA ligase 1): implicated via orthology, IEA based on AcCoAS (Dme)
- RSC6 (Rsc6p): implicated via orthology, IEA based on ham-3 (Cel), swsn-2.2 (Cel)
- KIC1 (putative serine/threonine protein kinase KIC1): implicated via orthology, IEA based on hppy (Dme)
- PKH1 (serine/threonine protein kinase PKH1): implicated via orthology, IEA based on Pdk1 (Dme)
- RAD10 (DNA repair protein RAD10): marker via orthology, IEA based on Ercc1 (Rno)
- CMK1 (calmodulin-dependent protein kinase CMK1): marker via orthology, IEA based on Camk4 (Rno)
- RPH1 (Rph1p): implicated via orthology, IEA based on Kdm4B (Dme)
- ACS2 (acetate--CoA ligase ACS2): implicated via orthology, IEA based on AcCoAS (Dme)
- SHM1 (glycine hydroxymethyltransferase SHM1): implicated via orthology, IEA based on Shmt (Dme)
- KEX2 (kexin KEX2): implicated via orthology, IEA based on egl-3 (Cel)
- TYE7 (Tye7p): marker via orthology, IEA based on Srebf2 (Rno)
- TPK3 (cAMP-dependent protein kinase catalytic subunit TPK3): implicated via orthology, IEA based on Pka-C1 (Dme)
- NHP6A (high-mobility group nucleosome-binding protein): marker via orthology, IEA based on HMGB1 (Hsa)
- SNF2 (SWI/SNF catalytic subunit SNF2): implicated via orthology, IEA based on swsn-4 (Cel)
- ERG9 (bifunctional farnesyl-diphosphate farnesyltransferase/squalene synthase): marker via orthology, IEA based on Fdft1 (Rno)
- ARP7 (Arp7p): implicated via orthology, IEA based on swsn-6 (Cel)
- TPK1 (cAMP-dependent protein kinase catalytic subunit TPK1): implicated via orthology, IEA based on Pka-C1 (Dme)
- ALD5 (aldehyde dehydrogenase (NAD(P)(+)) ALD5): implicated via orthology, IEA based on ALDH2 (Hsa)
- RSC1 (RSC subunit protein RSC1): implicated via orthology, IEA based on pbrm-1 (Cel)
- ARF3 (Arf family GTPase ARF3): implicated via orthology, IEA based on Arf6 (Dme)
- RSC2 (Rsc2p): implicated via orthology, IEA based on pbrm-1 (Cel)
- STE11 (mitogen-activated protein kinase kinase kinase STE11): implicated via orthology, IEA based on nsy-1 (Cel)
- RPL20A (60S ribosomal protein eL20 RPL20A): marker via orthology, IEA based on Rpl18a (Rno)
- CWC21 (U2-type spliceosomal complex subunit CWC21): implicated via orthology, IEA based on Srrm234 (Dme)
- FMS1 (polyamine oxidase): implicated via orthology, IEA based on MAOA (Hsa)
- RPL20B (60S ribosomal protein eL20 RPL20B): marker via orthology, IEA based on Rpl18a (Rno)
- TOF1 (Tof1p): implicated via orthology, IEA based on TIMELESS (Hsa)
- ERG20 (bifunctional (2E,6E)-farnesyl diphosphate synthase/dimethylallyltranstransferase): marker via orthology, IEA based on Fdps (Rno)
- SHM2 (glycine hydroxymethyltransferase SHM2): implicated via orthology, IEA based on Shmt (Dme)
- YKU80 (ATP-dependent DNA helicase YKU80): implicated via orthology, IEA based on Ku80 (Dme)
- HST1 (histone deacetylase HST1): implicated via orthology, IEA based on Sirt1 (Dme), sir-2.1 (Cel)
- ALD6 (aldehyde dehydrogenase (NADP(+)) ALD6): implicated via orthology, IEA based on ALDH2 (Hsa)
- MCM5 (MCM DNA helicase complex subunit MCM5): marker via orthology, IEA based on Mcm5 (Rno)
- SFA1 (bifunctional alcohol dehydrogenase/S-(hydroxymethyl)glutathione dehydrogenase): implicated via orthology, IEA based on Adh5 (Rno)
- HOG1 (mitogen-activated protein kinase HOG1): implicated via orthology, IEA based on Mapk8 (Rno), jnk-1 (Cel)
- SEC1 (Sec1p): implicated via orthology, IEA based on unc-18 (Cel)
- TPK2 (cAMP-dependent protein kinase catalytic subunit TPK2): implicated via orthology, IEA based on Pka-C1 (Dme)
- ACT1 (actin): marker via orthology, IEA based on Actg2 (Rno)
